adherens junction organization (GO:0034332)
Homo sapiens, miEAA, GO Annotations indirect mature

microRNAs (279):
hsa-miR-26b-5p, hsa-miR-204-5p, hsa-miR-888-5p, hsa-miR-4713-5p, hsa-miR-203a-3p, hsa-miR-6511b-5p, hsa-miR-3148, hsa-miR-4752, hsa-miR-338-3p, hsa-miR-6739-3p, hsa-miR-218-5p, hsa-miR-1273h-5p, hsa-miR-4763-3p, hsa-miR-7113-5p, hsa-miR-140-5p, hsa-miR-31-3p, hsa-miR-3180-3p, hsa-miR-6787-5p, hsa-miR-27b-5p, hsa-miR-1470, hsa-miR-2116-5p, hsa-miR-7156-5p, hsa-miR-3074-5p, hsa-miR-27b-3p, hsa-miR-7106-5p,
hsa-miR-623, hsa-miR-6747-5p, hsa-miR-297, hsa-miR-6875-5p, hsa-miR-1266-3p, hsa-miR-92a-2-5p, hsa-miR-6892-3p, hsa-miR-608, hsa-miR-6809-3p, hsa-miR-421, hsa-miR-3689c, hsa-miR-3934-5p, hsa-miR-4505, hsa-miR-342-5p, hsa-miR-506-3p, hsa-miR-6769a-5p, hsa-miR-23a-3p, hsa-miR-6742-5p, hsa-miR-224-5p, hsa-miR-6721-5p, hsa-miR-7-1-3p, hsa-miR-9-3p, hsa-miR-567, hsa-miR-302f, hsa-miR-4273,
hsa-miR-2276-5p, hsa-miR-487b-5p, hsa-miR-4767, hsa-miR-129-5p, hsa-miR-4284, hsa-miR-6737-5p, hsa-miR-211-5p, hsa-miR-6731-5p, hsa-miR-6845-3p, hsa-miR-194-5p, hsa-miR-6879-5p, hsa-miR-7110-3p, hsa-miR-125a-3p, hsa-miR-642a-5p, hsa-miR-9-5p, hsa-miR-377-5p, hsa-miR-570-3p, hsa-miR-4772-3p, hsa-miR-6779-5p, hsa-miR-6129, hsa-miR-124-3p, hsa-miR-6862-5p, hsa-miR-4469, hsa-miR-20b-3p, hsa-miR-3918,
hsa-miR-4755-5p, hsa-miR-5571-5p, hsa-miR-3196, hsa-miR-8085, hsa-miR-6883-5p, hsa-miR-1237-3p, hsa-miR-6788-5p, hsa-miR-1252-5p, hsa-miR-1203, hsa-miR-4258, hsa-miR-383-3p, hsa-miR-1-3p, hsa-miR-4728-5p, hsa-miR-194-3p, hsa-miR-6873-3p, hsa-let-7e-5p, hsa-miR-4307, hsa-miR-155-5p, hsa-miR-3689b-3p, hsa-miR-6127, hsa-miR-6867-5p, hsa-miR-587, hsa-miR-4659b-3p, hsa-miR-6086, hsa-miR-6769b-3p,
hsa-miR-4287, hsa-miR-4491, hsa-miR-6734-5p, hsa-miR-6513-5p, hsa-miR-671-5p, hsa-miR-3913-5p, hsa-miR-30c-5p, hsa-miR-24-3p, hsa-miR-1323, hsa-miR-6785-5p, hsa-miR-149-3p, hsa-miR-6781-5p, hsa-miR-6817-3p, hsa-miR-4433a-5p, hsa-miR-3185, hsa-miR-124-5p, hsa-miR-6766-5p, hsa-miR-4455, hsa-miR-4708-3p, hsa-miR-132-3p, hsa-miR-3667-3p, hsa-miR-125b-5p, hsa-miR-3194-5p, hsa-miR-8056, hsa-miR-145-5p,
hsa-miR-6878-5p, hsa-miR-4707-3p, hsa-miR-376b-5p, hsa-miR-526b-5p, hsa-miR-6867-3p, hsa-miR-412-3p, hsa-miR-759, hsa-miR-615-3p, hsa-miR-6818-5p, hsa-miR-510-5p, hsa-miR-578, hsa-miR-30b-3p, hsa-miR-3691-5p, hsa-miR-331-3p, hsa-miR-5787, hsa-miR-128-3p, hsa-miR-367-5p, hsa-miR-6780a-5p, hsa-miR-6875-3p, hsa-miR-27a-3p, hsa-miR-4719, hsa-miR-450a-1-3p, hsa-miR-541-3p, hsa-miR-33a-5p, hsa-miR-9500,
hsa-miR-3680-3p, hsa-miR-30c-2-3p, hsa-miR-511-3p, hsa-miR-8068, hsa-miR-6834-5p, hsa-miR-3151-5p, hsa-miR-4436b-3p, hsa-miR-30a-5p, hsa-miR-512-5p, hsa-miR-4464, hsa-miR-7113-3p, hsa-miR-1908-5p, hsa-miR-6741-3p, hsa-miR-4657, hsa-miR-4768-5p, hsa-miR-25-3p, hsa-miR-22-5p, hsa-miR-147a, hsa-miR-4723-3p, hsa-miR-200c-5p, hsa-miR-574-5p, hsa-miR-6089, hsa-miR-3180, hsa-miR-603, hsa-miR-153-5p,
hsa-miR-4659a-3p, hsa-miR-6756-5p, hsa-miR-887-5p, hsa-miR-1180-3p, hsa-miR-4635, hsa-miR-6515-3p, hsa-miR-4747-5p, hsa-miR-6130, hsa-miR-371a-5p, hsa-miR-7977, hsa-miR-6748-5p, hsa-miR-5010-3p, hsa-miR-208b-5p, hsa-miR-4646-3p, hsa-miR-5588-3p, hsa-miR-3178, hsa-miR-4667-3p, hsa-miR-6720-3p, hsa-miR-4632-5p, hsa-miR-6812-5p, hsa-miR-6778-5p, hsa-miR-2114-5p, hsa-miR-181a-5p, hsa-miR-6819-5p, hsa-miR-3122,
hsa-miR-101-3p, hsa-miR-200c-3p, hsa-miR-7843-5p, hsa-miR-6768-5p, hsa-miR-1236-3p, hsa-miR-4761-5p, hsa-miR-335-5p, hsa-miR-5690, hsa-miR-208a-5p, hsa-miR-8485, hsa-miR-4651, hsa-miR-873-5p, hsa-miR-7152-5p, hsa-miR-4253, hsa-miR-1244, hsa-miR-4677-5p, hsa-miR-376c-5p, hsa-miR-6833-3p, hsa-miR-1304-3p, hsa-miR-216b-3p, hsa-miR-6836-5p, hsa-miR-6816-5p, hsa-miR-148b-3p, hsa-miR-6749-3p, hsa-miR-223-5p,
hsa-miR-4685-3p, hsa-miR-544a, hsa-miR-193b-3p, hsa-miR-6874-5p, hsa-miR-6792-3p, hsa-miR-1226-5p, hsa-miR-764, hsa-miR-30c-1-3p, hsa-miR-7111-3p, hsa-miR-6133, hsa-miR-4297, hsa-miR-34c-5p, hsa-miR-6768-3p, hsa-miR-3681-3p, hsa-miR-4795-3p, hsa-miR-4664-5p, hsa-miR-6811-5p, hsa-miR-33b-5p, hsa-miR-138-5p, hsa-miR-4510, hsa-miR-216a-3p, hsa-miR-411-5p, hsa-miR-1233-5p, hsa-miR-663a, hsa-miR-6832-3p,
hsa-miR-4433b-5p, hsa-miR-6499-5p, hsa-miR-654-5p, hsa-miR-6799-5p, hsa-miR-92a-3p, hsa-miR-6081, hsa-miR-629-3p, hsa-miR-513b-5p, hsa-miR-7845-5p, hsa-miR-5196-5p, hsa-miR-92b-5p, hsa-miR-4533, hsa-miR-5006-3p, hsa-miR-4511, hsa-miR-1915-5p, hsa-miR-4512, hsa-miR-1207-5p, hsa-miR-2276-3p, hsa-miR-199a-5p, hsa-miR-3126-5p, hsa-miR-6735-5p, hsa-miR-4747-3p, hsa-miR-3689a-3p, hsa-miR-6132, hsa-miR-3183,
hsa-miR-6769b-5p, hsa-miR-4691-5p, hsa-miR-5581-5p, hsa-miR-487a-5p
